ABpraapapp
Caenorhabditis elegans, WormBase anatomy annotations

embryonic cell

Identifier: WBbt:0006530
Parent terms: is a embryonic cell

Genes expressed here (8):
- alr-1 (Homeobox ARX homolog alr-1): WBPaper00040986
- cnd-1 (Neurogenic differentiation factor 1): WBPaper00040986
- egl-18 (Putative transcription factor egl-18): WBPaper00004833
- elt-6 (Transcription factor elt-6): WBPaper00004833
- hcp-3 (Histone H3-like centromeric protein hcp-3): uncertain, WBPaper00005281
- ten-1 (EGF-like domain-containing protein;Teneurin-1;Tox-GHH domain-containing protein): WBPaper00025239
- unc-130 (Forkhead box protein unc-130): WBPaper00004379
- zip-8 (bZIP transcription factor 8): WBPaper00040986
